Organism: Homo sapiens
Source: miEAA, GO Annotations indirect mature

microRNAs (93):
- hsa-miR-1-5p
- hsa-miR-1225-5p
- hsa-miR-124-3p
- hsa-miR-1273h-5p
- hsa-miR-129-5p
- hsa-miR-1305
- hsa-miR-1306-5p
- hsa-miR-148a-5p
- hsa-miR-149-3p
- hsa-miR-1827
- hsa-miR-1910-3p
- hsa-miR-1915-3p
- hsa-miR-197-3p
- hsa-miR-1976
- hsa-miR-222-3p
- hsa-miR-2467-3p
- hsa-miR-25-3p
- hsa-miR-26b-5p
- hsa-miR-30b-3p
- hsa-miR-3157-5p
- hsa-miR-3192-5p
- hsa-miR-32-5p
- hsa-miR-335-3p
- hsa-miR-346
- hsa-miR-34c-3p
- hsa-miR-3612
- hsa-miR-3613-3p
- hsa-miR-363-3p
- hsa-miR-3657
- hsa-miR-367-3p
- hsa-miR-3689a-3p
- hsa-miR-3689b-3p
- hsa-miR-3689c
- hsa-miR-370-3p
- hsa-miR-375-3p
- hsa-miR-377-5p
- hsa-miR-3977
- hsa-miR-421
- hsa-miR-4257
- hsa-miR-4279
- hsa-miR-4325
- hsa-miR-4444
- hsa-miR-4474-5p
- hsa-miR-4537
- hsa-miR-455-3p
- hsa-miR-4668-3p
- hsa-miR-4669
- hsa-miR-4698
- hsa-miR-4709-5p
- hsa-miR-4726-3p
- hsa-miR-4728-5p
- hsa-miR-4780
- hsa-miR-4803
- hsa-miR-490-3p
- hsa-miR-498-5p
- hsa-miR-5003-3p
- hsa-miR-500a-5p
- hsa-miR-508-5p
- hsa-miR-548c-3p
- hsa-miR-581
- hsa-miR-592
- hsa-miR-607
- hsa-miR-6086
- hsa-miR-615-3p
- hsa-miR-623
- hsa-miR-6499-3p
- hsa-miR-650
- hsa-miR-6511a-5p
- hsa-miR-6512-3p
- hsa-miR-6516-5p
- hsa-miR-652-3p
- hsa-miR-6720-5p
- hsa-miR-6764-5p
- hsa-miR-6779-5p
- hsa-miR-6780a-5p
- hsa-miR-6780b-3p
- hsa-miR-6785-5p
- hsa-miR-6789-3p
- hsa-miR-6799-5p
- hsa-miR-6840-3p
- hsa-miR-6849-3p
- hsa-miR-6865-3p
- hsa-miR-6883-5p
- hsa-miR-6887-3p
- hsa-miR-6893-3p
- hsa-miR-7106-5p
- hsa-miR-766-3p
- hsa-miR-7703
- hsa-miR-7851-3p
- hsa-miR-8055
- hsa-miR-8063
- hsa-miR-92a-3p
- hsa-miR-92b-3p

microRNA set: galactose metabolic process (GO:0006012)
